ZNF81 (zinc finger protein 81)
Homo sapiens, ChEA3 tissue library, muscle

Content: genes co-expressed with the factor in samples of this tissue

Co-expressed genes (300):
GDAP2, ERCC6L2, ATR, CPLANE1, DMXL1, ZNF484, ARFGEF1, RANBP2, USP34, ATM, ALMS1, NBEAL1, TRPM7, ZBED6, MGA, ZNF451, PCNX4, BDP1, CHD9, CEP295, FER, PIK3C3, RELCH, NPAT, TOR1AIP2,
ATAD2B, CLOCK, TRDMT1, ZBTB37, NF1, RAPGEF6, POLK, SCAF11, ZNF221, ITPR2, APC, PIKFYVE, BIRC6, MKLN1, CCDC66, ANKRD36, THADA, ZNF417, AFG2A, ZNF121, AQR, NEK1, SENP5, VPS13B, ZFP30,
TRIP11, AGO3, OTULIN, ANGEL2, RAB3GAP2, ZNF148, CEP97, BRWD1, CDC42BPA, ZNF782, DST, MLH3, ANKRD17, MCM9, TBCK, RUFY2, PLEKHA3, ANKRD36C, INTS6, VCPIP1, RP11-454F8.2, KIAA0825, APLF, BTBD7, MON2,
SETX, WDFY3, VPS13C, ZNF800, MYO9A, CEP192, CCDC186, INVS, PHC3, ATP7A, ZRANB3, CEP57L1, CEP162, ZNF638, FBXO22, POFUT3, ANKRD36B, ZNF644, RP11-176H8.1, PGGT1B, TASOR2, ZNF805, VIRMA, SCLT1, ZNF292,
PTAR1, MAP3K2, ZNF460, TAS2R31, CDK13, SECISBP2L, AHI1, BRAF, TMEM33, ZNF264, LINS1, CENPC, INTS2, ARID4B, FANCM, ATRX, CAMSAP2, PHIP, RLIM, DNAJC13, UBR5, SHPRH, BAZ2B, NUFIP2, KRABD5,
PHF3, PIK3C2A, AC092881.1, KDM5A, ARHGEF12, RRP8, GPATCH2L, RICTOR, VPS54, GAPVD1, DOP1A, HEATR5B, TBL1XR1, MAN1A2, AKAP11, GOLGB1, SENP6, TET2, PHACTR2, ZNF407, HOOK3, TYW5, UBE2CP1, UTP20, UBR1,
ZNF605, LTN1, MAGI3, LRBA, SLC30A4, USP37, ZNF234, EFCAB13, TAS2R30, PPP6R3, ZNF426, ZNF573, SBNO1, BPTF, RAD51B, SPICE1, FBXL20, ZNF528, ARHGAP5, SETD2, ZNF587B, ZDHHC21, RP11-9J18.1, FERRY3, MEGF11,
PCF11, ZNF557, PDZD8, CHM, NPHP3, PURA, RTTN, SLC30A6, WDR5B, ZZZ3, WRN, TMEM161B, RALGAPA1P1, ZC3H14, CD160, SPG11, RBMS3, SLC60A2, DDX6, CRLF3, DDX18P1, CARF, NOTCH2NLA, LRP6, DMTF1,
KDM4C, ZNF559, HERC4, DICER1, SMAD2, XRN1, REV3L, EVI5, ZNF621, ZFYVE16, LIN7C, USP45, DENND4C, LCOR, RO60, DGKE, ZNF283, ZNF510, LRIG2, ZFP14, CCDC144BP, POMK, PIK3CA, ZNF814, ARID2,
STXBP4, CPSF2, USP8, MBD5, FAM151B, ZNF546, GPATCH2, SLC38A6, PRMT9, CCNT1, TPR, ZNF544, CC2D2A, BLTP3B, MED23, QTRT2, GK5, SOCS4, AL109923.1, CNOT2, DNAI4, ATP6V0A2, RP11-1023L17.1, TNRC6B, MIGA1,
ZNF141, PAPOLG, ELK4, LCORL, HELZ, FRYL, GPR135, RP11-449H3.3, ZNF284, HACE1, PPIP5K2, MED13, MAP4K3, MRPL42, ANKRD26, ZNF624, PDS5B, NEMF, AP3B2, AHCTF1, FNIP1, LPGAT1, GCC2, CRYBG3, ZNF660,
ATG2B, XIAP, NOL9, CLHC1, PIK3R4, PHLPP2, FBXL2, LONP2, SDCCAG8, ZMYM4, ZNF841, TGS1, ZNF44, ZBTB11, ZNF780A, ERBIN, NHLRC2, ZNF525, NAPG, SANBR, SCAF8, TBC1D31, WDR7, ZNF268, VTI1A
